Actinia bermudensis: curated Gene Ontology annotations
Source: UniProt-GOA
Evidence codes: EXP inferred from experiment

nematocyst (cellular component, GO:0042151)
- C0HJD9 (Potassium channel toxin AbeTx1): located in, EXP PMID:30275388
